14973550-SuppTable1
Homo sapiens, Harmonizome dataset GeneSigDB Published Gene Signatures

Study: PMID:14973550
Link: http://genesigdb.org/genesigdb/signaturedetail.jsp?signatureId=14973550-SuppTable1
Set type: PubMedID
Association: gene-PubMedID associations by PubMedID of publication reporting gene signature
Measurement: association by data aggregation

Genes (215):
ACADVL, ACKR2, ADAM23, ADH4, AHNAK, AK5, AKR1A1, ANK1, APRT, ARAF, ARG1, ARID4A, AURKA, AZGP1, BAK1, BCL2, BMP6, BSX, BTF3, C16orf86, C4BPA, CA3, CA4, CAPG, CAPN2,
CCN3, CCNB2, CCT3, CCT4, CD3E, CD9, CDC42, CDC73, CDH13, CDH15, CDK2, CENPF, CHGA, CHI3L2, CHST13, CLIC5, CMC4, CNN1, CNTNAP1, COL5A1, CSE1L, CTBS, CTCF, CTSB, CUL2,
DAP3, DARS1, DCN, DDX17, DES, DLK1, DTNA, DUSP1, DUSP3, EEF1A1, EEF1B2, EFCAB13, EIF3E, ELAVL1, EPS15, EPS15L1, ERGIC1, ETFB, ETV4, FAM110B, FCGBP, FGB, FOLR2, GATA2, GATA3,
GCN1, GPC6, GPSM3, GRB14, GRIA1, GRM3, GSN, GSTA2, GSTT2B, HELZ, HIGD1A, HMGB1, HMGB2, HNRNPLL, HSF1, HSF4, IDE, IFITM1, IL10RA, IL2RB, IL6ST, ILK, INSR, IRF1, ITGA2,
ITGA5, ITGAL, KCNJ15, KCNMB1, KCTD20, KIAA0232, KRT6B, LDHA, LIAS, LPP, LRP2, MAMLD1, MAP2K7, MEIS1, MGLL, MLLT3, MMP13, MRE11, MTOR, MXD1, MYH11, NAA15, NDN, NDST3, NME1,
NOTCH2NLA, NPM1, NR2F6, NRAS, NTRK2, NUDT5, OLFM1, P4HA1, PCDH7, PFDN4, PLCD1, PLCG2, PPA1, PPP1R14A, PRKCB, PRNP, PTCH1, PTGS2, PTK2, PYGL, RAB7A, RACK1, RALB, RAN, RELA,
RELN, RFC4, RHEB, RPL29, RPL31, RPL37, RPL39, RPL5, RPL6, RPS15A, RPS21, RPS27, RPS6KB1, RPS7, RPSA, S100P, SAT1, SDC1, SDHD, SEMA3C, SERPINB5, SFN, SGSM3, SKIC2, SLC12A2,
SLC22A15, SLPI, SNRPC, SNRPE, SOCS2, SOX4, SOX9, SPI1, SPIB, SST, STMN1, SVIL, TAGLN, TFR2, TGFB1I1, TGFB3, THAP11, TJP3, TP53, TPM1, TPP2, TRIM64B, TSG101, TSPO, TTN,
TUBE1, UBA52, UBE2C, UCHL3, VCP, VPREB3, VWF, WWOX, XRCC1, YWHAZ, ZNF248, ZNF285, ZNF331, ZNF691, ZNF814
